MP_DYSMYELINATION
Mus musculus, MSigDB 2026.2.Mm, Mammalian Phenotype Ontology

reduced amount of myelin present in the form of a myelin sheath surrounding an axon due to defects in the synthesis and formation of myelin

Exact source: MP:0013438

Members (21):
Cntnap1, Ppm1l, 9630013A20Rik, Tubb4a, Sox10, Mpz, Pmp22, Bcas1, Enpp6, 2310061I04Rik, Pah, Htt, Akr1c14, Mag, Ccr10, Thap1, Gdap1, Cyth1, Ccdc39, Cnp, Plp1
